# development of primary male sexual characteristics

Organism: Homo sapiens
Source: Gene Ontology annotations
Aspect: biological process
Evidence codes: IBA biological aspect of ancestor; IEA electronic annotation; ISS sequence or structural similarity

The process whose specific outcome is the progression of the primary male sexual characteristics over time, from their formation to the mature structures. The primary male sexual characteristics are the testes, and they develop in response to sex hormone secretion.

Genes annotated directly (2):
- AMH (anti-Mullerian hormone): involved in, IBA
- LHFPL2 (LHFPL tetraspan subfamily member 2): involved in, ISS; IEA

Further genes annotated to more specific terms (79):
INHA, RAB13, REN, NR0B1, WNT5A, ING2, ZFP42, ADAM32, SOX8, TFAP2C, SOX15, GATA4, AMHR2, AR, RARA, WT1, TCF21, LHCGR, SCX, GATA1, NCOA1, PRPS1L1, ADAM30, ADAM20, UTF1,
FSHR, GFRA1, CCND1, NASP, FLNA, KIT, ACE, SRD5A2, KITLG, RNF38, NKX3-1, RBMY1B, DNAAF11, NR5A2, CBL, ADAM2, SOX9, SIX4, FGF9, WNT2B, ADGRG1, INHBB, LRP2, TGFB2, TEX19,
CSDE1, PRKACG, C18orf63, ADAM18, ADAM15, MAMLD1, MSH2, PRPS1, AKR1C3, CTNNA1, ADAM21, SRD5A1, INSR, DMRT1, GATA6, LHB, FER, WNT4, TLR9, NTRK1, INHBA, ADAM29, BOK, GJA1, NR5A1,
MMP14, NCOA4, MEA1, GATA3

Identifier: GO:0046546
Parent terms: is a development of primary sexual characteristics; part of male sex differentiation
Child terms with annotated genes: male gonad development (80)
